# Intellectual Developmental Disorder with Speech Delay and Axonal Peripheral Neuropathy

Organism: Rattus norvegicus
Source: Rat Genome Database disease ontology annotations
Evidence codes: ISO sequence orthology

Genes annotated directly (1):
- Nemf (nuclear export mediator factor): ISO from OMIM; ISO from ClinVar PMID:25741868

Identifier: DOID:9004881
Synonyms: IDDSAPN; NEMF-RELATED CONDITION
Parent terms: is a intellectual disability; is a peripheral nervous system disease; is a Language Development Disorders
